Organism: Rattus norvegicus
Source: Alliance of Genome Resources disease annotations
Evidence codes: IEA electronic annotation

Associated genes (1):
- Sardh (sarcosine dehydrogenase): implicated via orthology, IEA based on SARDH (Hsa)

Disease: sarcosinemia
An amino acid metabolic disorder characterized by increased concentrations of sarcosine in plasma and urine that has material basis in homozygous or compound heterozygous mutation in the SARDH gene on chromosome 9q34.2.
Identifier: DOID:0112307
Synonyms: deficiency of sarcosin dehydrogenase complex; deficiency of sarcosine dehydrogenase complex; demethylation defect of N-methylglycine; hypersarcosinemia; SARCOS; SARCOSINE DEHYDROGENASE COMPLEX DEFICIENCY
Parent terms: is a autosomal recessive disease; is a mitochondrial metabolism disease; is a amino acid metabolic disorder
